# Kearns-Sayre Syndrome

Organism: Homo sapiens
Source: Harmonizome dataset DisGeNET Gene-Disease Associations
Set type: disease
Association: gene-disease associations curated from genetic association studies
Measurement: genetic association by data aggregation from genome-wide association and other genetic association studies

OMIM mapping confirmed by DO. [SN]. (Human Disease Ontology, DOID_12934)

Genes (27):
ATXN7, CALB1, COQ8A, GFER, GH1, GJA1, IL1A, IL1B, LOX, MAG, MT-ATP6, MT-ATP8, MT-CYB, PANK2, PGC, POLG, PPARGC1A, PRPF6, RRM2B, SGSH, SLC25A4, SOD2, SPAG9, SYP, TFAM,
TWNK, VARS2

Link: https://www.disgenet.org/browser/0/1/0/C0022541
